# Miosis

Organism: Homo sapiens
Source: Human Phenotype Ontology gene annotations

Abnormal (non-physiological) constriction of the pupil.

Genes with this phenotype in their diseases (19):
- ITPR1 (inositol 1,4,5-trisphosphate receptor type 1): spinocerebellar ataxia type 29 (OMIM:117360, 3/3)
- NOTCH2NLC (notch 2 N-terminal like C): oculopharyngodistal myopathy 3 (OMIM:619473, 1/6); neuronal intranuclear inclusion disease (OMIM:603472, 24/39)
- ORAI1 (ORAI calcium release-activated calcium modulator 1): Stormorken-Sjaastad-Langslet syndrome (ORPHA:3204, very frequent); myopathy, tubular aggregate, 2 (OMIM:615883, 2/2)
- TUBB3 (tubulin beta 3 class III): Congenital fibrosis of extraocular muscles (ORPHA:45358, frequent)
- PHYH (phytanoyl-CoA 2-hydroxylase): Adult Refsum disease (ORPHA:773, frequent); adult Refsum disease (OMIM:266500)
- KIF21A (kinesin family member 21A): Congenital fibrosis of extraocular muscles (ORPHA:45358, frequent)
- PHOX2A (paired like homeobox 2A): Congenital fibrosis of extraocular muscles (ORPHA:45358, frequent)
- STIM1 (stromal interaction molecule 1): Stormorken-Sjaastad-Langslet syndrome (ORPHA:3204, very frequent); Stormorken syndrome (OMIM:185070, 6/6)
- TUBA1A (tubulin alpha 1a): Congenital fibrosis of extraocular muscles (ORPHA:45358, frequent)
- DDC (dopa decarboxylase): Aromatic L-amino acid decarboxylase deficiency (ORPHA:35708, occasional); aromatic L-amino acid decarboxylase deficiency (OMIM:608643)
- TUBB2B (tubulin beta 2B class IIb): Congenital fibrosis of extraocular muscles (ORPHA:45358, frequent)
- ERCC6 (ERCC excision repair 6, chromatin remodeling factor): cerebrooculofacioskeletal syndrome 1 (OMIM:214150, 1/3)
- RAB18 (RAB18, member RAS oncogene family): Warburg micro syndrome 3 (OMIM:614222, 12/12)
- CHRDL1 (chordin like 1): isolated congenital megalocornea (OMIM:309300)
- HHAT (hedgehog acyltransferase): Chondrodysplasia-difference of sex development syndrome (ORPHA:1422, frequent)
- PEX7 (peroxisomal biogenesis factor 7): Adult Refsum disease (ORPHA:773, frequent); adult Refsum disease (OMIM:266500)
- COL25A1 (collagen type XXV alpha 1 chain): Congenital fibrosis of extraocular muscles (ORPHA:45358, frequent)
- SIX6 (SIX homeobox 6): colobomatous optic disc-macular atrophy-chorioretinopathy syndrome (OMIM:212550)
- DNMBP (dynamin binding protein): cataract 48 (OMIM:618415, 2/12)

Further genes annotated to more specific terms (9):
- ALK (ALK receptor tyrosine kinase)
- GNB2 (G protein subunit beta 2)
- MYCN (MYCN proto-oncogene, bHLH transcription factor)
- LMO1 (LIM domain only 1)
- TM2D3 (TM2 domain containing 3)
- HACE1 (HECT domain and ankyrin repeat containing E3 ubiquitin protein ligase 1)
- KIF1B (kinesin family member 1B)
- LIN28B (lin-28 RNA binding posttranscriptional regulator B)
- PHOX2B (paired like homeobox 2B)

Identifier: HP:0000616
Synonyms: Constricted pupils; Pupillary constriction
Parent terms: is a Abnormal pupillary function
Child terms with annotated genes: Horner syndrome (9)
